Gene list: Methamphetamine
Species: Homo sapiens
Database: Enrichr library IDG Drug Targets 2022
Set type: protein targets of a drug or compound
Resource: https://drugcentral.org/

Genes (10):
- ADRA2A (adrenoceptor alpha 2A)
- ADRA2B (adrenoceptor alpha 2B)
- ADRA2C (adrenoceptor alpha 2C)
- HTR2B (5-hydroxytryptamine receptor 2B)
- SIGMAR1 (sigma receptor chaperone 1)
- SLC18A2 (solute carrier family 18 member A2)
- SLC6A2 (solute carrier family 6 member 2)
- SLC6A3 (solute carrier family 6 member 3)
- SLC6A4 (solute carrier family 6 member 4)
- TAAR1 (trace amine associated receptor 1)
